Organism: Homo sapiens
Source: Enrichr library CellMarker 2024
Set type: marker genes of a cell type
Resource: http://bio-bigdata.hrbmu.edu.cn/CellMarker/

Genes (63):
- ANPEP (alanyl aminopeptidase, membrane)
- CCR2 (C-C motif chemokine receptor 2)
- CCR3 (C-C motif chemokine receptor 3)
- CCR4 (C-C motif chemokine receptor 4)
- CCR5 (C-C motif chemokine receptor 5)
- CCR6 (C-C motif chemokine receptor 6)
- CD160 (CD160 molecule)
- CD2 (CD2 molecule)
- CD200 (CD200 molecule)
- CD200R1 (CD200 receptor 1)
- CD244 (CD244 molecule)
- CD27 (CD27 molecule)
- CD34 (CD34 molecule)
- CD38 (CD38 molecule)
- CD4 (CD4 molecule)
- CD48 (CD48 molecule)
- CD5 (CD5 molecule)
- CD68 (CD68 molecule)
- CD69 (CD69 molecule)
- CD7 (CD7 molecule)
- CD80 (CD80 molecule)
- CD81 (CD81 molecule)
- CD83 (CD83 molecule)
- CD84 (CD84 molecule)
- CD86 (CD86 molecule)
- CD8A (CD8 subunit alpha)
- CD9 (CD9 molecule)
- CTLA4 (cytotoxic T-lymphocyte associated protein 4)
- CXCR3 (C-X-C motif chemokine receptor 3)
- CXCR5 (C-X-C motif chemokine receptor 5)
- ENTPD1 (ectonucleoside triphosphate diphosphohydrolase 1)
- FASLG (Fas ligand)
- FCER2 (Fc epsilon receptor II)
- FCGR3A (Fc gamma receptor IIIa)
- FLT3 (fms related receptor tyrosine kinase 3)
- ICOS (inducible T cell costimulator)
- IL12RB1 (interleukin 12 receptor subunit beta 1)
- IL17RA (interleukin 17 receptor A)
- IL18R1 (interleukin 18 receptor 1)
- IL2RA (interleukin 2 receptor subunit alpha)
- IL2RB (interleukin 2 receptor subunit beta)
- IL6R (interleukin 6 receptor)
- IL6ST (interleukin 6 cytokine family signal transducer)
- IL7R (interleukin 7 receptor)
- IL9 (interleukin 9)
- ITGAE (integrin subunit alpha E)
- KLRB1 (killer cell lectin like receptor B1)
- KLRD1 (killer cell lectin like receptor D1)
- KLRG1 (killer cell lectin like receptor G1)
- KLRK1 (killer cell lectin like receptor K1)
- LY9 (lymphocyte antigen 9)
- MME (membrane metalloendopeptidase)
- NCAM1 (neural cell adhesion molecule 1)
- NELL1 (neural EGFL like 1)
- NT5E (5'-nucleotidase ecto)
- PDCD1 (programmed cell death 1)
- PECAM1 (platelet and endothelial cell adhesion molecule 1)
- PPP1R9B (protein phosphatase 1 regulatory subunit 9B)
- PTGDR2 (prostaglandin D2 receptor 2)
- PTPRC (protein tyrosine phosphatase receptor type C)
- SELL (selectin L)
- SELP (selectin P)
- ZAP70 (zeta chain of T cell receptor associated protein kinase 70)

Set: Megakaryocyte Erythroid Cell Undefined Human
